Organism: Sus scrofa
Source: Gene Ontology annotations
Aspect: biological process
Evidence codes: IBA biological aspect of ancestor; IDA direct assay; IEA electronic annotation

Genes annotated directly (2):
- WEE2: involved in, IDA PMID:19633431; IDA PMID:21123961; IBA; IEA
- PSMA8 (proteasome 20S subunit alpha 8): involved in, IEA

GO term: regulation of meiosis I
Any process that modulates the rate, frequency, or extent of meiosis I, a cell cycle process comprising the steps by which a cell progresses through the first phase of meiosis, in which cells divide and homologous chromosomes are paired and segregated from each other, producing two daughter cells.
Identifier: GO:0060631
Parent terms: is a regulation of meiotic nuclear division
Regulates: regulates meiosis I
